insulin receptor recycling
Homo sapiens, Gene Ontology annotations

The process that results in the return of an insulin receptor to an active state at the plasma membrane. An active state is when the receptor is ready to receive an insulin signal. Internalized insulin receptors can be recycled to the plasma membrane or sorted to lysosomes for protein degradation.

Identifier: GO:0038020
Parent terms: is a receptor recycling; part of positive regulation of insulin receptor signaling pathway
Aspect: biological process
Evidence codes: IDA direct assay; IEA electronic annotation

Genes annotated directly (3):
- PTPN1 (protein tyrosine phosphatase non-receptor type 1): involved in, IEA
- SORL1 (sortilin related receptor 1): involved in, IDA PMID:27322061; IEA
- CTSD (cathepsin D): involved in, IEA
